SULBACTAM
Homo sapiens, Probes & Drugs

Targets (5):
- BLA: biochemical pActivity 5.64
- MEN1 (menin 1): biochemical pActivity 4.85
- AMPC: biochemical pActivity 4.59
- KMT2A (lysine methyltransferase 2A): biochemical pActivity 4.85
- ALKBH5 (alkB homolog 5, RNA demethylase): biochemical pActivity 5.42
